Organism: Mus musculus
Source: Gene Ontology annotations
Aspect: cellular component
Evidence codes: TAS traceable author statement

Genes annotated directly (2):
- Gad1 (glutamate decarboxylase 1): located in, TAS
- Gad2 (glutamic acid decarboxylase 2): located in, TAS

GO term: clathrin-sculpted gamma-aminobutyric acid transport vesicle membrane
The lipid bilayer surrounding a clathrin-sculpted gamma-aminobutyric acid transport vesicle.
Identifier: GO:0061202
Synonyms: clathrin sculpted GABA transport vesicle membrane; clathrin sculpted gamma-aminobutyric acid transport vesicle membrane
Parent terms: is a clathrin-coated vesicle membrane; part of clathrin-sculpted gamma-aminobutyric acid transport vesicle
